Organism: Saccharomyces cerevisiae
Source: YeastEnrichr library GO Cellular Component 2018
Set type: genes annotated to a Gene Ontology cellular component

Genes (43):
ABD1, ASK10, FCP1, HCS1, IWR1, NPA3, POB3, POL1, POL12, PRI1, PRI2, RET1, RPA12, RPA135, RPA14, RPA190, RPA34, RPA43, RPA49, RPB10, RPB11, RPB2, RPB3, RPB4, RPB5,
RPB7, RPB8, RPB9, RPC10, RPC11, RPC17, RPC19, RPC25, RPC31, RPC34, RPC37, RPC40, RPC53, RPC82, RPO21, RPO26, RPO31, SPT16

Set: nuclear DNA-directed RNA polymerase complex (GO:0055029)
